# ZNF22 (zinc finger protein 22)

Organism: Homo sapiens
Source: ChEA3 tissue library, lung
Content: genes co-expressed with the factor in samples of this tissue

Co-expressed genes (300):
SEPTIN7, PAIP2, ASF1A, RCHY1, MED4, TMEM128, SKP1, CH17-472G23.2, FAM32A, NBDY, SRP14, BEX4, PCMT1, PSMB8, FUNDC2, ABRACL, CAPZA2, PSMB9, TMEM9B, CCDC28A, CASP4, NDUFAF4, UCHL3, WASHC3, MTIF3,
ATP6V0E1, TZMP1, MYL12A, VCF2, PARK7, TMSB4X, PYURF, AC241377.1, NINJ2, MPC1, TMEM50A, POLR1H, COMMD8, CGRRF1, LSM1, MDP1, GTF3A, SDHAF2, PPCS, ICAM2, UQCR11, SDHD, UBE2V1, ZFAND2A, TPST2,
GABARAPL2, CALM1, POLR2G, AC245100.1, CHMP4A, ARL6IP5, HMGB1, GTF3C6, SFT2D1, OSTF1, AC108938.5, RP13-512J5.1, ABHD16A, ZFAND2B, TMEM230, CRBN, LYRM1, ATP5PO, ARLN, C18orf32, THYN1, DPY30, PEF1, RRN3P2, RP11-1223D19.1,
ZCCHC17, ARHGDIB, ABT1, TPTE2P6, MRPS14, DNAJC15, B2M, STAG3L4, RBM18, MRPS31, PDCD10, SERGEF, NDUFV2P1, SELENOT, DAD1, ACP1, UBE2L6, PZP2P, GS1-259H13.13, RP11-111K18.1, TMEM216, TMSB4XP4, ATP6V1G1, MRPL50, CCL5,
HIKESHI, HDHD2, ISCU, SVIP, TMEM258, CHURC1, LAT, ANXA7, AMZ2P1, NMI, PSMD6, H3-3B, SNRPN, NCK1, PPP1R2P1, LSM6, ARMCX6, NDUFA5, ARMC8, SMIM26, COMMD7, ACTBP2, BIN2, CTD-2021K4.1, RP11-108M9.5,
RBM4B, TBPL1, HNRNPH2, ST7, NDUFC1, SMDT1, TCEAL8, CWC15, TMEM242, HMGN4, RNF5, LINC00674, NIPSNAP3A, STX17, FAM204A, FTH1P8, PSMA1, PPP1R2, COMMD3, PIP4K2A, STN1, C7orf25, ZNF271P, GPN1, SEPTIN6,
C11orf58, KIAA1586, SNAP23, SPCS2, CCDC12, SYNJ2BP-COX16, TEN1, THAP11, PET100, H1-12P, TRAPPC4, TMEM35B, SERF2, TMEM18, PLGRKT, WDR83OS, H3P6, MRPL36, GTF2B, MAPRE2, NDUFB4, ISOC1, COXFA4, CNPY3, MRPS31P4,
CDC26, SUSD3, LARP7, SLA2, CFAP20, ZNF32, PSMA2, TSTD3P, ABITRAM, VTA1, RABIF, BLOC1S5, PSMB10, SRA1, PRMT2, NOSIP, NUPR2, FTH1P15, GPN3, AC093616.4, NGDN, MFNG, BACC1, PLAAT4, ST8SIA6,
IFITM1, ILK, KGD4, RP11-206L10.8, NFYB, COMMD6, MEAF6, ZMYM5, CISD2, AIG1, ERVK3-1, NOL12, UBE2F, AL078584.1, SMIM30, EIF2B2, RAP1GDS1, NUDCD2, ING4, DYNLRB1, NDUFB6, CKLF, RP11-834C11.7, ING3, CREB1,
SMYD3, XXBAC-BPG32J3.20, PIGBOS1, YPEL5, GLYATL1, DAZAP2, ARPC2, SLC9A9, RP11-89K11.1, RPL7P6, DNAJC8, RPL7P44, STARD3NL, SMIM2, CRYL1, TSC22D1, NDUFA6, GPR18, CH17-13I23.3, TMEM219, VPS29, TMEM179B, CNBP, TMA7, MRPS6,
PIK3R6, SRSF8, POLR2K, BSCL2, PFDN1, ANAPC13, AC241585.1, C6orf62, LGALS17A, IRF2, MED10, ZCCHC10, CTSW, CD99P1, PSMB1, VPS28, GPR55, OST4, CCDC28B, TMEM191A, RTF2, COPS4, ZNF718, SLC50A1, TEX30,
NXT2, RPL23AP65, ANTXRLP1, DNAJC4, HSPE1-MOB4, MIF4GD, UXT, PRR34, LPAR5, CDK2AP2, RWDD3, CD48, TXNL1, OR7E38P, ARL2, MRPS18C, AC007163.1, FGFR1OP2, DIMT1, CCT6A3P, RPL36AL, GIMAP7, C3orf38, C3orf86P, NT5C3A
